# FZD3

Organism: Homo sapiens
Source: Harmonizome dataset Pathway Commons Protein-Protein Interactions
Set type: interacting protein
Association: protein-protein associations from low-throughput or high-throughput protein-protein interaction data
Measurement: association by data aggregation

frizzled class receptor 3. This gene is a member of the frizzled gene family. Members of this family encode seven-transmembrane domain proteins that are receptors for the wingless type MMTV integration site family of signaling proteins. Most frizzled receptors are coupled to the beta-catenin canonical signaling pathway. The function of this protein is unknown, although it may play a role in mammalian hair follicle development. Alternative splicing results in multiple transcript variants. This gene is a susceptibility locus for schizophrenia. [provided by RefSeq, Dec 2010] (NCBI Entrez Gene Database, 7976)

Genes (32):
- ARR3 (arrestin 3)
- ARRB1 (arrestin beta 1)
- ARRB2 (arrestin beta 2)
- CTNNB1 (catenin beta 1)
- DACT1 (dishevelled binding antagonist of beta catenin 1)
- DVL1 (dishevelled segment polarity protein 1)
- DVL2 (dishevelled segment polarity protein 2)
- DVL3 (dishevelled segment polarity protein 3)
- GIPC1 (GIPC PDZ domain containing family member 1)
- GIPC2 (GIPC PDZ domain containing family member 2)
- GIPC3 (GIPC PDZ domain containing family member 3)
- GNA11 (G protein subunit alpha 11)
- GNA14 (G protein subunit alpha 14)
- GNA15 (G protein subunit alpha 15)
- GNAQ (G protein subunit alpha q)
- GNB1 (G protein subunit beta 1)
- GNB2 (G protein subunit beta 2)
- GNB3 (G protein subunit beta 3)
- GNB4 (G protein subunit beta 4)
- GNG10 (G protein subunit gamma 10)
- GNG12 (G protein subunit gamma 12)
- GNG13 (G protein subunit gamma 13)
- GNG2 (G protein subunit gamma 2)
- GNG3 (G protein subunit gamma 3)
- GNG4 (G protein subunit gamma 4)
- GNG5 (G protein subunit gamma 5)
- GNG7 (G protein subunit gamma 7)
- GNG8 (G protein subunit gamma 8)
- HNF4A (hepatocyte nuclear factor 4 alpha)
- PARD6A (par-6 family cell polarity regulator alpha)
- SAG (S-antigen visual arrestin)
- SDCBP (syndecan binding protein)

Link: http://www.ncbi.nlm.nih.gov/gene/7976
